# ZNF701 (zinc finger protein 701)

Organism: Homo sapiens
Source: ChEA3 tissue library, muscle
Content: genes co-expressed with the factor in samples of this tissue

Co-expressed genes (300):
ZNF708, ZNF761, ZNF141, ZNF813, GUSBP2, ZNF626, ZNF765, ZBTB35, ZNF596, FRG1HP, ZNF28, MTERF1, BMS1P2, ZNF43, SUGT1, USP3, GAN, TRNT1, KIF27, METTL6, ZC3H12B, ZNF675, ZNF254, ZNF737, SLC25A51,
PDXDC2P, TTC5, KRABD5, BMS1P4, SLC38A6, ZNF595, ERCC4, ZNF529, ZNF549, TAOK1, CATSPERB, PARGP1, LASP1NB, STXBP4, ZNF718, FER1L5, ZNF430, CEP57L1, ZNF570, ZNF557, NSUN6, UBE2Q2P1, PGGT1B, RP11-526A4.1, ZNF234,
ZNF525, WDR89, FBXL13, ZNF486, AC093642.5, CCDC32, ZNF808, CH17-472G23.2, TCTN2, ZNF85, CENPC, RP5-1063M23.3, ZNF544, ZNF518A, IFT38, MOCS3, ZNF845, SLC71A3P, BMS1P1, ZNF605, ZNF583, ZNF891, DNAAF4, LRRC74BNL, PLGLB1,
GCC2, CEP295, EEF1DP3, RP11-849H4.2, ZNF969P, SMIM31, ZNF267, ZNF766, ZNF624, RRN3P1, ZNF543, CASP8AP2, TMEM161B, CCDC66, MCPH1, C2orf92, IQCH, PFN1P2, HAUS2, ZNF490, SUZ12P1, RP11-458D21.5, ZNF736, ZNF225, ZNF880,
ZNF283, CREB1, ZNF44, GTF2H2C, ZC3H10, ZNF616, ZNF649, LRRC37BP1, MBL1P, HMGN2P46, RP11-33B1.1, RSRC1, BMS1P17, ATP6AP1L, NKAPP1, ALG14, ZNF548, CC2D2B, ZNF345, GDAP2, SANBR, ZNF674, AFG2A, DNAI4, USP49,
RP11-252A24.2, HAPSTR1, RP11-177B4.1, ZNF107, BMS1P7, WRN, SHQ1, ZNF611, SLC28A2, ZNF714, BP-2189O9.2, ZNF615, ZNF573, PIGL, ERCC6L2, SCIMP, TAS2R12P, RPL23AP53, IQANK1, ZNF440, ZFP82, BCLAF3, RP11-815J4.6, TYW5, KCNJ13,
CYP20A1, MCM9, ZNF121, GTF2IP7, MAP3K13, CHRM5, ALG10, POFUT3, BMS1P22, STK4, RP11-1023L17.1, CTD-2026D20.3, CRLF3, POLR1HASP, AC156455.2, MACC1, KIN, ZNF876P, SMIM8, SCLT1, UBE2Q2P2, MRPS31P4, LCORL, HERC2P4, ZNF136,
TRAPPC2, TPTEP1, NPAT, ZNF93, SHISAL2A, CCDC180, PHLPP2, IQUB, LRRC37A15P, UBXN8, BAZ2B, ZNF426, MRPL42, POLK, SUGT1P3, ERCC8, BRI3BP, CLUHP3, DNAL1, NOL10, ZNF81, HYCC2, GPR65, ZNF8, ANKRD36,
RXYLT1, RP3-449O17.1, THADA, SPICE1, AC002429.5, CIBAR1, TTC6, RP11-705C15.2, PTPN2, PZP2P, ZNF382, ZNF195, LRRC74B, LLPH, ZNF124, RP11-113D6.10, FER, CSNK1G1, RP11-848P1.9, RCAN3, PPHLN1, TOR1AIP2, SHPRH, ZMYM6, CYP4F11,
TMEM67, ZNF417, XKR5, BBIP1, RP11-353N4.5, ASRGL1, PUS7L, ZNF829, INIP, LCN15, ZNF785, SMG1P7, EDRF1, ZRANB3, TMEM191C, ZNF383, IGSF5, CEP164P1, SLC35A3, PRIM2, CPLANE1, DLEU1, ZNF208, SIGLEC11, PIK3C3,
ANKRD36B, CHFR, WASHC2FP, ZNF773, OAZ3, RPS4XP16, TUNAR, ZNF347, ULK4, NAPG, BP-21264C1.1, TRMT10B, ZNF19, ZFP42, ZBTB37, VTI1A, LRRC37B, RHBDL2, ZNF200, RP11-515E23.1, AMY1B, ZNF528, KNOP1, BMS1, EPB41L4A,
CFAP70, ZNF431, ZNF667, PARG, MPHOSPH9, ZNF264, ZNF569, KLRK1, GPATCH2L, ALG1L2, ZNF665, ERVK3-1, HSPD1P11, ZNF439, ADAM20P1, USP8, STPG4, IFT88, ZNF429, ZNF100, SMG1P6, RSU1P3, INTS6, IL2RA, ZNF791
